# xylosyltransferase

Organism: Homo sapiens
Source: Harmonizome dataset GeneRIF Biological Term Annotations
Set type: biological term
Association: gene-biological term associations from literature-supported statements describing functions of genes
Measurement: association by literature curation

Genes (9):
B4GALT1, GXYLT1, GXYLT2, JUN, LARGE1, SP3, TGFB1, XYLT1, XYLT2
